# immunodeficiency 85

Organism: Saccharomyces cerevisiae S288C
Source: Alliance of Genome Resources disease annotations
Evidence codes: IEA electronic annotation

A primary immunodeficiency disease characterized by onset of atopic eczema and recurrent respiratory infections in the first decade of life that has material basis in heterozygous mutation in the TOM1 gene on chromosome 22q12.

Associated genes (1):
- GGA2 (phosphatidylinositol 4-phosphate-binding protein): implicated via orthology, IEA based on TOM1 (Hsa)

Identifier: DOID:0061055
Synonyms: IMD85; immunodeficiency 85 and autoimmunity
Parent terms: is a autosomal dominant disease; is a autoimmune disease; is a primary immunodeficiency disease
